GATA1 (GATA binding protein 1) (part 2 of 7)
Homo sapiens, UniBind robust binding sites

Method: ChIP-seq peaks with a well-placed motif match, within 1000 bases of a transcription start site; from most of the collection's experiments

Genes with a site, most supported first, continued:
CLIP4, CAPN14, QPCT, RPL36AP14, RN7SKP119, ENSG00000239995, ENSG00000235937, VPS54, ARHGAP25, ENSG00000289327, CHMP3, ENSG00000290104, MAP4K4, IL1RN, RNU4ATAC, ENSG00000265451, IWS1, ENSG00000275372, ENSG00000232606, ENSG00000289474, NR4A2, STK39, CCDC141, ASNSD1, ASDURF,
ENSG00000286165, AC005540.1, CAVIN2, ENSG00000233766, LINC01825, C2orf69, LOC101927687, ALS2, ENSG00000240761, RAPH1, IDH1, H3P9, ATIC, GMPPA, AC053503.5, FARSB, FBXO36, PTMA, RNU6-107P, ENSG00000286307, FAM110A, NANP, ZNF337-AS1, ZNF335, ZMYND8,
GNAS, LTN1, DYRK1A, NDUFV3, COL6A1, TRMT2A, RANBP1, AC007731.3, CRKL, ZNF70, CRYBB2P1, THOC5, ASCC2, SEC14L2, RFPL2, ENSG00000288777, C22orf23, POLR2F, SACK1F, SEPTIN3, NAGA, Z99716.2, LOC124906209, AC090948.3, ENSG00000291315,
POMGNT2, ENSG00000288720, ABHD6, THOC7, CLDND1, CLDND1-AS1, ENSG00000242308, ZBTB20, AC026341.1, LOC124906340, ENSG00000250129, CPNE4, MRPS22, NMNAT3, ENSG00000279147, ENSG00000241592, AC093001.2, ENSG00000289315, LOC124906350, MTND4LP10, ENSG00000242178, TNFSF10, MAP3K13, RNU6-1105P, GPS2P2,
LINC02043, CCDC50, TMEM44, UBXN7-AS1, SENP5, ENSG00000289446, DCAF16, ADGRA3, SOD3, ENSG00000249207, UTP3, CXCL3, CCNG2, LOC101928893, HNRNPD, ENSG00000272677, SEC31A, THAP9, THAP9-AS1, ENSG00000249973, SNCA, SNCA-AS1, DNAJB14, SLC39A8, NUDT6,
LOC105377411, AC093591.2, SLC10A7, LRBA, AC079340.1, ARFIP1, TIGD4, GASK1B, NEK1, GALNTL6, ANKRD55-AS1, IPO11, AC093523.1, MRPS27, HMGCR, AC008897.2, F2RL2, SCAMP1, RN7SKP34, LUCAT1, ENSG00000251513, PAM, MACIR, STARD4-AS1, SNCAIP,
ENSG00000272139, IL4, ENSG00000230612, SMAD5-AS1, MIR584, ANXA6, AC008641.1, NUDCD2, HMMR, RAB24, PRELID1, HNRNPH1, LINC01962, ENSG00000250222, PRP4K, AL138831.1, SSR1, GCNT2, TMEM14B, TMEM14B-DT, ENSG00000272162, ADTRP, ENSG00000285639, ENSG00000217078, DEK,
H4C4, H1-3, HMGN4, TRIM10, DDR1, NELFE, SKIC2, SYNGAP1, HMGA1, RPL7L1, LINC02542, SYNCRIP, MTRES1, HDDC2, AL355581.1, STX7, ENSG00000237499, STXBP5, FBXO5, RPS6KA2, C6orf120, TBP, AC093734.1, GNA12, DAGLB,
ENSG00000233264, LOC317727, TAX1BP1, TAX1BP1-AS1, CPVL, ENSG00000196295, BBS9, TRGJP1, CCM2, CCT6P1, LINC03006, CCT6A2P, LAT2, POR, MIR4651, ENSG00000280388, PTPN12, DMTF1, SEM1, ENSG00000275054, ASZ1, METTL2B, UBE2H, MKLN1-AS, MKRN1,
OR2Q1P, CUL1, KCNH2, ABCB8, RNF32, RNF32-DT, MIR3674, ENSG00000291048, PPP2R2A, MAK16, AP3M2, SNAI2, ENSG00000288761, LACTB2, XKR9, ENSG00000285579, SBSPON, ZBTB10, CA2, ENSG00000253549, PIP4P2, TRIQK, ENSG00000289653, LOC101927413, ENSG00000253819,
DERL1, TRIB1, CYRIB, NAPRT, ENSG00000279605, KDM4C, NDUFA5P3, MTAP, ENSG00000264545, ELAVL2, RIGI, SMU1, NOL6, NUDT2, KIF24, CD72, TLN1, ZBTB5, CFAP95, CFAP95-DT, MIR3153, FAM120AOS, TSTD2, NCBP1, ZBTB6,
KYAT1, PHYHD1, NUP188, DOLK, FNBP1, QRFP, LCNL1, MID1, DDX3X, SLC9A7, ENSG00000289245, ARHGEF9, LOC128031833, MIR223HG, RPL36A, RPL36A-HNRNPH2, LL0XNC01-250H12.3, UPF3B, ZBTB33, AIFM1, AL139234.1, RAB33A, MTCP1, IL9R, ENSG00000217801,
AL645608.8, SSU72, SSU72-AS1, MORN1, RER1, HES5, TNFRSF14, ENSG00000238164, MIR4252, UBIAD1, ENSG00000238199, MTHFR, CLCN6, ARHGEF19-AS1, ENSG00000237276, ENSG00000186301, BX284668.6, ENSG00000290122, ENSG00000231978, CDC42, SRRM1, ENSG00000289452, ENSG00000237329, TRIT1, LOC100128362,
AL391730.2, DPH2, TMEM69, TTC39A, ZYG11B, ENSG00000230138, TCEANC2, MIR4781, ENSG00000225632, ACOT11, MIR4794, AL353771.1, ENSG00000213560, H3P3, RN7SKP123, ENSG00000230427, RTCA, ENSG00000224616, GPSM2, GNAI3, ENSG00000290117, ENSG00000224927, ATP5PB, RNVU1-15, GPHRA,
NBPF25P, RNVU1-6, ENSG00000233396, AC239799.2, RNVU1-27, TPM3, ATP8B2, ZBTB7B, ENSG00000227773, UBQLN4, LAMTOR2, SH2D2A, PIGM, KCNJ10, FCGR2A, AL590385.1, TMCO1, TBX19, SOAT1, GS1-279B7.1, DDX59-AS1, LOC105371689, AC244035.2, SNORA16B, DEGS1,
NVL, PARP1, ENSG00000288862, C1orf198, AL359764.3, LOC105376381, TASOR2, UPF2, MCM10, MEIG1, ITGA8, ENKUR, HMGB1P7, KIF5B, ITGB1-DT, RPL7AP53, OR13A1, FAM25EP, RHOBTB1, LINC00845, DDX50, ENSG00000230526, RNU6-883P, POFUT4, ENSG00000279689,
AL138767.1, MIR4679-2, MIR4679-1, LIPA, IFIT3, PPP1R3C, TNKS2, FGFBP3, BTAF1, RRP12, PGAM1, ZDHHC16, EXOSC1, OLMALINC, ENSG00000289301, NOLC1, AC025947.1, IKZF5, ACADSB, HMX3, CHID1, ENSG00000255141, ENSG00000290651, BGLT3, RN7SKP151,
FAR1, CALCB, ENSG00000256464, ELP4, IMMP1L, KIAA1549L, LOC101928894, ARFGAP2, NR1H3, CELF1, SSRP1, CTNND1, AP000777.1, MYRF-AS1, FADS1, MIR1908, SNORA57, CSKMT, ENSG00000255432, C11orf98, PRDX5, TRMT112, BANF1, EIF1AD, BRMS1,
ENSG00000285693, C2CD3, PPME1, CLNS1A, CCDC90B, ENSG00000255234, DLG2, HIKESHI, TAF1D, BKGD, ENSG00000284057, NPAT, MPZL3, RPS25, TRAPPC4, ENSG00000283704, SC5D, ENSG00000229386, PRDM10, PRDM10-DT, ZBTB44, SNX19, CCDC77, ITFG2, ITFG2-AS1,
ENSG00000258325, LINC02443, C12orf57, RNU7-1, U47924.2, CLEC4C, SLC2A3, CLEC2B, GABARAPL1, EPS8, AEBP2, KCNJ8, IRAG2, AC022509.4, ITPR2, PPFIBP1, ENSG00000257094, SLC38A4-AS1, CCNT1, TUBA1B, KCNH3, LIMA1, ACVRL1, RARG, CBX5,
CD63, GDF11, SUOX, MYL6, MYL6B-AS1, LOC105369187, ENSG00000256083, LGR5, ZDHHC17, BTG1, ENSG00000245904, ENSG00000257345, HSP90B1, TDG, ENSG00000288744, ENSG00000286220, ENSG00000290863, RNA5SP373, PTPN11, RASAL1, TPCN1, TBX3, RNU4-2, RHOF, SFSWAP,
PUS1, RNU6-327P, NUP58, AL590787.1, KATNAL1, ALG5, EXOSC8, CYSLTR2, RPS4XP16, ENSG00000289878, RAP2A, AL442067.3, ENSG00000260992, CCNB1IP1, PRMT5, PRMT5-DT, PSMB5, DCAF11, FITM1, AL356756.1, RNU6-8, ERO1A, ACTR10, HIF1A, FUT8,
PCNX1, AF111167.1, FLVCR2, CEP128, RNU4-92P, AL132642.1, AK7, ENSG00000215296, BMF, HAUS2, PDIA3, CATSPER2P1, FRMD5, MNS1, LINC03065, ADAM10, ANXA2, VPS13C, ENSG00000259251, SNX22, HACD3, ENSG00000259286, HEXA, HEXA-AS1, ENSG00000260729,
AC100827.3, ADPGK, ADPGK-AS1, MPI, SIN3A, ENSG00000287503, CPEB1-AS1, C15orf40, ENSG00000288850, MAN2A2, Z69720.1, HBM, ENSG00000282907, METTL26, TRAF7, SNHG19, AC004233.3, SEC14L5, AC130651.1, ENSG00000288983, ENSG00000280211, MT2A, RNU6-103P, EXOC3L1, ATP6V0D1,
ATP6V0D1-DT, NFATC3, AC020978.4, AP1G1, WWOX, AC027279.2, SLC7A5-AS1, GEMIN4, WDR81, EIF4A1, ENSG00000264772, SAT2, WRAP53, NCOR1, PEMT, AC020558.1, VTN, FLOT2, AC024267.6, NF1, ENSG00000265293, ZNF830, SMARCE1, KRT10-AS1, CNP,
ENSG00000267765, WNK4, RN7SL819P, KPNB1, KPNB1-DT, HOXB4, MRPS23, TRIM37, LOC124904039, CYB561, ENSG00000125695, AXIN2, PSMD12, VCF1, MTNAP1, MYO15B, LOC105274304, CARD14, AC007922.3, AC091151.5, PIAS2, KATNAL2, ME2, ALPK2-AS1, ARHGAP45,
STAP2, UBXN6, DPP9, SLC25A23, KANK3, ZNF414, PDE4A, AC011461.1, TMED1, C19orf38, ZNF823, ZNF433-AS1, ZNF433, ZNF442, C19orf53, AC008686.1, DCAF15, RLN3, CYP4F12, UCA1, USE1, MAP1S, PDE4C, AC010335.1, GATAD2A,
ERVE-5, PROSER3, ZNF850-DT, ZNF790, ZNF345, ZNF570, ZNF569, MAP4K1-AS1, SUPT5H, TIMM50, EID2, SERTAD3, SERTAD3-AS1, ENSG00000213904, ZNF234, ENSG00000289428, GEMIN7, LOC93429, BBC3, FCGRT, BCL2L12, IRF3, CTU1, CD33, NCR1,
EPN1, AC006116.6, ENSG00000288786, COLEC11, ID2, AC010969.1, ENSG00000213403, ASXL2, SNX17, PPP1CB, SPAST, MSH6, ACYP2, ENSG00000290071, DNAAF10, SNRPG, MTND5P27, MTND4P25, TMSB10, EIF2AK3-DT, MIR4435-2HG, ACTR3, ACTR3-AS1, AC110769.2, WDR33,
PLEKHB2, CCNT2, ENSG00000224043, ENSG00000279166, AC007405.2, SP3, ITGA4, RNU6-915P, ENSG00000282836, HMGN1P6, RN7SKP260, METTL21A, ARMC9, FKBP1A, MIR6869, CRLS1, MKKS, SLX4IP, TASP1, HM13-AS1, BCL2L1, ABALON, CBFA2T2, GGT7, EDEM2,
EPB41L1, RALGAPB, OSER1, OSER1-DT, TNNC2, CD40, AL133520.1, AL137078.2, PELATON, ENSG00000236352, RBM38, ENSG00000218018, TTC3, ETS2, CFAP410, AP001062.2, CECR2, ENSG00000235689, SPECC1L, ENSG00000215464, SPECC1L-ADORA2A, XBP1, Z93930.2, NF2, MYH9,
DDX17, AL021707.9, TNRC6B, CENPM, TCF20, ENSG00000182057, POLDIP3, Z93241.1, RNU12, SMC1B, RIBC2, VGLL4, AC022001.2, LINC00620, COLQ, LOC105376975, SGO1, ENSG00000231304, SLC22A13, ACVR2B, ENSG00000289279, HIGD1A, ENSG00000280571, LARS2, RBM15B,
CACNA2D3, MAGI1, MITF, AC134508.2, TRMT10C, MYLK, SLC41A3, SLC41A3-AS1, NUDT16L2P, NUDT16-DT, BFSP2-AS1, CDV3, HPS3, VEPH1, RARRES1, LOC100287290, ECT2, ENSG00000226859, HES1, ENSG00000289385, FAM43A, TFRC, UBXN7, DRC9, RPL35A,
SPON2, CTBP1-AS, NOP14, GRK4, WDR1, C9orf78P2, PSME2P4, PDS5A, RBM47, CNGA1, CLOCK, ANKRD17-DT, CXCL8, LIN54, ENSG00000284968, ENSG00000249755, STPG2, H2AZ1, ENSG00000245322, SNHG8, SNORA24, SPRY1, PLK4, ENSG00000245112, ANAPC10,
ABCE1, ENSG00000285713, NR3C2, DDX60L, RNY4P17, ENSG00000289179, SLC6A19, ICE1, ICE1-DT, MIR4278, NIPBL-DT, CARD6, CCL28, ENSG00000237705, RPL35AP14, CENPK, PPWD1, ENSG00000248884, TNPO1, ENSG00000251235, ARSB, ZFYVE16, ENSG00000289317, AC008434.1, XRCC4,
TMEM167A, ARRDC3, STARD4, ATG12, AP3S1, LINC02201, XTBD1, HNRNPA0, AC008667.3, AC008667.4, AC022100.1, THG1L, RNF145, FABP6, MAT2B, ENSG00000253978, LOC105377727, AC110011.1, ATP6V0E1, CREBRF, ENSG00000253428, WRNIP1, SERPINB1, FARS2, LYRM4,
LINC00240, GUSBP2, H3C12, ZSCAN26, ENSG00000276302, ENSG00000273712, ENSG00000224157, ILRUN, FANCE, RPL10A, TUBBP9, TFEB, PGC, UBR2, CDC5L, SDHAF4, IBTK, CASP8AP2, USP45, CCNC, SOBP, RNA5SP212, ENSG00000233511, SLC60A2, TUBE1,
FAM229B, FAM162B, ALDH8A1, LINC01625, ENSG00000229017, ZC3H12D, AC073957.2, EIF2AK1, AC006042.4, CRPPA, NFE2L3, FKBP14, AC007036.2, AVL9, MRPS24, NPC1L1, FASTKD4, AUTS2, TRIM56, ATXN7L1, IMMP2L, ST7-OT4, ENSG00000275359, ENSG00000277583, SND1,
STRIP2, LOC105375501, ENSG00000244036, ENSG00000278055, ENSG00000274500, AC083862.2, CREB3L2, CREB3L2-AS1, ENSG00000270729, ESYT2, ENSG00000288985, AF287957.1, FGL1, KCTD9, CDCA2, NSD3, ENSG00000254131, RNU4-50P, RRS1, RRS1-DT, C8orf44, LOC105375924, CA13, ENSG00000258256, WWP1-AS1,
NIPAL2, AP003472.2, EBAG9, SYBU, ENSG00000253410, RNF139-DT, AC131568.1, ENSG00000200304, DOCK8, ENSG00000232104, JAK2, ENSG00000231909, UBAP2, RN7SKP114, ENSG00000288949, HINT2, PIP5K1B, PABIR1, FXN, ENSG00000285130, TJP2, ENSG00000237529, PHF2, ZNF169, SMC2,
SLC31A1, SNORD90, ENSG00000232630, RNA5SP296, DPM2, RN7SL560P, MIGA2, AIF1L, TUBB4B, TOR4A, PLCXD1, TRAPPC2, PRDX4, PCYT1B, AF241728.1, CASK, RBM3, AC115618.1, WDR13, MAGIX, SMC1A, RIBC1, ALAS2, SPIN4, ZMYM3,
NONO, MIR374A, MIR545, ABCB7, PGK1, ATP7A, ENSG00000248503, ENSG00000231643, ARMCX5, ARMCX5-GPRASP2, SLC25A53, LHFPL1, ENSG00000288595, BCORL1, ENSG00000290740, RPL22, SLC25A33, EXOSC10, ENSG00000230337, ENSG00000291077, SLC66A1, AKR7A2, EIF4G3, ENSG00000285752, EPHB2,
ZNF436, ASAP3, AL020996.3, PAFAH2, CNKSR1, CRYBG2, IFI6, CHMP1AP1, ENSG00000229388, AL360012.1, RNU11, PUM1, AL451070.1, KPNA6, BSDC1, S100PBP, YARS1, CSF3R, ZMPSTE24, ENSG00000259943, EIF2B3, NSUN4, EPS15-AS1, SCP2, CPT2,
LOC101926907, ATG4C, ENSG00000233877, IL12RB2, CRYZ, PRKACB, LMO4, DBT, SLC25A24, ENSG00000280186, TMEM167B, TMEM167B-DT, SORT1, WDR77, ST7L, CAPZA1, NRAS, ATP1A1, EMBP1, AL592494.2, ENSG00000289288, LYSMD1, POGZ, AL450992.3, PRR9,
ENSG00000287040, DCAF8, DCAF8-DT, RNU4-42P, USP21, DDR2, Z99943.1, PRRC2C, RASAL2, ENSG00000270711, AL355482.2, RGS16, PDC, DDX59, ENSG00000214796, ENSG00000237379, MDM4, SLC60A1, SLC30A1, RN7SKP49, WDR26, IBA57-DT, ENSG00000196242, LOC102724446, ENSG00000226191,
ENSG00000289367, ENSG00000252438, WAC, ENSG00000289092, SRGN, DNAJB12, KAT6B, VDAC2, LRMDA, AC010997.2, ENSG00000228055, ATAD1, IFIT1B, IFIT5, IDE, KIF11, NOC3L, OPALIN, STN1, SHOC2, BBIP1, ENSG00000288933, ABLIM1, RN7SL749P, AL731577.1,
SNORA54, HBB, ENSG00000290653, TPP1, AC091564.6, GVINP2, ZNF143, ZNF143-AS1, RPL23AP65, AC090707.2, AC006299.1, PAX6, TRAF6, RAG2, MIR3160-1, MIR3160-2, AMBRA1, ENSG00000243802, RTN4RL2, OR10Y1P, VWCE, SCGB1D4, AP001160.3, RASGRP2, MRPL49,
FAU, SART1, ZDHHC24, ACTN3, PC, PTPRCAP, ANO1, AP003555.2, CTTN, ENSG00000246889, LRRC51, ANAPC15, PRCP, PICALM, BIRC2, ENSG00000288833, DYNC2H1, PDGFD, ACAT1, AP002433.1, AP000936.1, UBE4A, IFT46, HYOU1, ENSG00000290695,
AP001893.3, APLP2, ZBTB44-DT, B4GALNT3, LRTM2, PLEKHG6, TNFRSF1A, SCNN1A, ZNF384, ENSG00000289303, ENSG00000255581, FOXJ2, RIMKLB, AC006581.1, STYK1, ETV6, GPRC5D-AS1, INTS13, ENSG00000290042, CCDC91, ENSG00000257643, AC006197.2, ANO6, AC008083.3, ENSG00000257906,
SLC48A1, ENSG00000258051, LMBR1L, AC020612.3, GPD1, TMPRSS12, RN7SL519P, TFCP2, AAAS, SLC39A5, TAFA2, XPOT, MSRB3, CPSF6, AC020656.1, YEATS4, FRS2, ENSG00000279551, CAPS2, GLIPR1L1, AC121761.2, RPL6P25, CRADD, WASHC3, TTC41P,
AC089983.2, WASHC4, KCTD10, TCHP, AC009731.1, TAOK3, RNF10, LOC128071547, AC069234.5, LINC02985, RNA5SP379, MTCO3P2, ENSG00000279025, LOC105370185, NUFIP1, GPALPP1, RCBTB1, ATP7B, TBC1D4, MIR17, LINC00391, UBAC2, UBAC2-AS1, GPR183, ENSG00000280734,
ENSG00000279237, ANKRD10, PNP, TMEM253, TRAV31, TRAJ50, TRAJ51, TRAJ24, TRAJ23, ENSG00000270433, PSME1, GMPR2, G2E3, HECTD1, SPTSSA, BAZ1A, LOC105370460, FKBP3, LOC105370489, GCH1, TIMM9, GPR135, RTN1, ENSG00000276116, CCDC196,
PIGH, ENSG00000258477, ACTN1-DT, SLC39A9, NEK9, VASH1, LOC105370645, ANKRD9, KATNBL1, RTF1, SPTBN5, CTDSPL2, SORD2P, SHF, AC051619.8, AFG2B, ENSG00000179362, ICE2, RORA-AS1, RNU5B-1, PIAS1, MYO9A, SENP8, BBS4, HIGD2B,
FAM219B, AC090181.2, TBC1D2B, SH2D7, MIR184, TICRR, ENSG00000289017, NR2F2, HBQ1, HAGHL, TPSG1, CLCN7, HAGH, FAHD1, ENSG00000289281, ENSG00000275515, ALG1, NAGPA, CARHSP1-DT, ZC3H7A, PARN, VPS35L, POLR3E, LOC100421173, LOC112694756,
AC135048.3, VKORC1, ENSG00000255439, CIAPIN1, ZFP90, TANGO6, CYB5B, NOB1, WWP2, RNU6-23P, RPS27P26, LINC01572, ZFHX3-AS1, AC009054.2, GAN, ENSG00000289067, ENSG00000289423, MAP1LC3B, SLC16A13, TNFSF12, TNFSF12-TNFSF13, AC015908.2, SNHG29, FLCN, ENSG00000264187,
AC055811.3, SHMT1, EVPLL, RNF112, MIR451B, MIR451A, AC104564.5, RPL9P30, MIR365BHG, ENSG00000277511, CCT6B, RFFL, AATF, IKZF3, ODAD4, STAT3, ACBD4, WNT3, KAT7, AC007638.1, AKAP1, AKAP1-DT, MSI2, PPM1E, PRR11,
SKA2, BRIP1, POLRMTP1, MARCHF10-AS1, TACO1, LIMD2, ENSG00000279369, CEP95, ENSG00000264057, MRPS7, GGA3, MFSD11, MIR636, SRSF2, TIMP2, HGS, ARL16, DCXR, DCXR-DT, AC124283.1, DLGAP1-AS3, AP005432.1, AP005131.1, ABHD3, CABLES1,
KCTD1, AC017100.1, RNF125, ENSG00000263917, ENSG00000267764, SMAD7, ENSG00000267402, RELCH, PIGN, KLF16, AC092068.1, MIR7850, ZNF555, FEM1A, AC005523.1, RPL36, NDUFA11, ENSG00000267740, ZNF557, MBD3L3, ARHGEF18, SNAPC2, FBXL12, SHFL, ENSG00000167807,
FDX2, ZNF441, ZNF625, ENSG00000213297, ZNF563, MIR6515, DAND5, ENSG00000288618, AC008764.7, HMGB3P29, AC010319.3, SUGP1, MAU2, ZNF14, GARRE1, HPN-AS1, ENSG00000285526, LSR, FFAR2, DMKN, ZNF529, ZNF529-AS1, ENSG00000291239, ZNF585B, ZNF540,
AC104534.1, PRX, SPTBN4, AC011497.1, PINLYP, APOE, ERCC1, OPA3, CYTH2, LOC105372430, HSD17B14, NUCB1-AS1, FTL, AC026803.2, SNRNP70, KLK13, LENG1, ENSG00000224579, ZNF865, U2AF2, ZNF551, ENSG00000269026, ZNF776, ERVK3-1, ENSG00000257135,
MFSD2B, RAB10, ZNF513, SPATA31H1, AL121652.1, LTBP1, HEATR5B, GPATCH11, CEBPZ, RMDN2, CYP1B1-AS1, GEMIN6, AC016722.1, MCFD2, ERLEC1, ENSG00000115239, PSME4, AC092839.2, ENSG00000228590, RNU1-32P, UGP2, LINC01800, PNO1, MTHFD2, LBX2,
CAPG, SH2D6, ENSG00000235734, AC108058.1, AC018802.2, DDX18, GYPC, QTMAN, BBS5, ENSG00000251569, AC104088.3, WIPF1, GLS, STAT1, CASP8, PIKFYVE, STK11IP, ENSG00000228446, ENSG00000279964, HDLBP, SEPTIN2, TRIB3, ENSG00000256566, ADISSP, CDS2,
PCNA, DTD1, ACSS1, DNMT3B, RNU4-40P, DSN1, SNHG17, SNORA71C, LPIN3, SLC12A5, RNU6-563P, AL035106.1, ENSG00000283529, ENSG00000290421, CEBPB-AS1, ZNF217, AC079801.1, ASMER1, RWDD2B, MAP3K7CL, ENSG00000236056, ENSG00000159216, HLCS, HLCS-AS1, KCNJ6,
BRWD1, ENSG00000255568, UMODL1, UBE2G2, ENSG00000236519, PEX26, AC016027.1, ENSG00000288683, CLDN5, MED15, MAPK1, IGLV6-57, ENSG00000286129, PRR14L, FBXO7, MIR3909, MIR6069, TPTEP2-CSNK1E, ENSG00000291015, NPTXR, ST13, CSDC2, RRP7A, SERHL2, MIR4762,
ENSG00000235159, ENSG00000289044, PKDREJ, THUMPD3-AS1, TADA3, ARPC4, ARPC4-TTLL3, MTCO1P5, KLHL25P1, CLASP2, RBM5-AS1, ENSG00000207922, PHF7, TKT, AC112219.2, ROBO1, NIT2, ALCAM, AC117430.1, GCSAM, TBILA, GRAMD1C, ENSG00000288896, B4GALT4, TMEM39A,
GOLGB1, ENSG00000288868, ACAD9-DT, ARMC8, DIPK2A, RNA5SP144, PLSCR4, MISO1, AC084036.1, CYCSP56, ACTRT3, AC078802.1, ENSG00000244039, TNIK, ENSG00000279673, KLHL6, ABCC5-AS1, LOC107986163, SENP2, ENSG00000228952, AC069213.1, LINC00885, ENSG00000289219, ENSG00000215367, ALG1L3P,
LOC100422637, N4BP2, ENSG00000205794, NFXL1, NIPAL1, CHIC2, ENSG00000287534, AC098868.1, AC110611.1, RNA5SP527, CCNI, ENSG00000289496, ENSG00000289379, SMARCAD1, SMARCAD1-DT, GSTCD, SYNPO2, SLC7A11, NOAZFP, LINC02432, RPS2P20, MND1, SH3RF1, SPCS3, ENSG00000289149,
TRAPPC11, RWDD4, SLC25A4, LOC124900931, MTRR, LOC124900957, ENSG00000290548, DNAJC21, MIR580, AC008957.2, OXCT1, ENSG00000249069, ENSG00000249085, CETN3, CETN3-AS1, GIN1, PPIP5K2, FBXL17, ENSG00000286503, FER, MIR4633, TH2LCRR, DDX46, MACROH2A1, IL9,
HSPA9, DNAJC18, HARS2, HARS1, PCYOX1L, ENSG00000253618, ENSG00000244331, MIR3142HG, CPEB4, HRH2, FAF2, MGAT1, TRIM52, SERPINB6, RIPK1, ENSG00000272277, AL138831.2, ENSG00000288904, AL008729.2, RNU6-522P, RIPOR2, H2AC9P, BTN1A1P1, H2BC13, H2AC13,
H3C11, TRIM39, TRIM39-RPP21, MICA-AS1, SNORD48, SNHG32, ENSG00000286974, KIFC1, MIR6835, ANKS1A, CLPS, LHFPL5, MAPK14, ENSG00000226976, ZFAND3-DT, ENSG00000231150, SPATS1, AL035701.1, ENPP4, TRAM2-AS1, ENSG00000291036, ELOVL5, ENSG00000226803, BAG2, PHF3,
KHDC1, KHDC1-AS1, ENSG00000243501, CDC50A, AL132875.3, LOC124901358, SRSF12, PRDM1, PDSS2, SLC60A2-DT, TRAPPC3L, CALHM5, HSF2, HEY2, NCOA7, AL049552.1, BCLAF1, LOC124901408, LTV1, ENSG00000276680, HYMAI, ENSG00000289851, ULBP2, LINC02840, CNKSR3,
LOC101928868, ENSG00000288520, AMZ2P2, AL353747.2, DNAAF5, MRM2, ENSG00000286192, ZNF12, ALG1L5P, COXFA4, AC007029.1, ENSG00000290069, MALSU1, AC003093.1, HOXA10-AS, AQP1, LSM5, ELMO1, TRGV8, TRG-AS1, ENSG00000106540, AC004837.3, ZNF680, ENSG00000291153, PMS2P4,
BCL7B, BUD23, DNAJC30, CYP51A1, ZNF789, MIR4658, ENSG00000237606, ST7-AS2, CALU, ZC3HC1, TMEM209, SSMEM1, AC058791.1, MKLN1, BPGM, TMEM140, WDR91, TRBV13, TAS2R62P, LOC728743, AGAP3, MIR124-1HG, RNU6-842P, DLC1, PDGFRL,
STC1, TRIM35, CLU, ZNF395, HMBOX1, AC124067.1, ENSG00000288756, ZFAND1, OTUD6B, OTUD6B-AS1, RBM12B, RBM12B-DT, RBM12B-AS1, UQCRB, UQCRB-AS1, RNF19A, AP001330.1, TAF2, AP005717.2, RN7SL329P, ENSG00000253720, MROH1, DGAT1, KIFC2, TMEM276-ZFTRAF1,
TMEM276, ZNF252P-AS1, ZNF252P, CDC37L1, CDC37L1-DT, GLDC, MAHAC, AL162386.2, CDKN2A, CDKN2B-AS1, CAAP1, RPL36AP34, STOML2, ENSG00000287287, AL133410.1, RNU6-677P, NAA35, SNORA84, MIR3651, BICD2, FAM120A, PTPDC1, BSPRY, TRAF1, LOC124902280,
AL360268.1, SET, PTGES, ENSG00000272679, TPRN, LOC105373133, MIR548AM, TXLNG, PPEF1, ACOT9, KDM6A, SLC35A2, MTMR8, RNA5SP507, FTX, ENSG00000277922, MAGT1, NXT2, SNORD96B, SLC25A5, SLC25A5-AS1, XIAP, ARHGEF6, RNU6-972P, FLNA,
AL645608.2, TP73, ENSG00000280113, PGAM1P11, MFN2, AL096840.2, CELA2B, RPL22P3, MIR1290, LOC124903871, AL031005.2, HNRNPR, ZNF436-AS1, ID3, FUCA1, EXTL1, MIR1976, MATN1-AS1, ENSG00000284543, STK40, ZC3H12A, LITATS1, INPP5B, RRAGC, RRAGC-DT,
ZFP69, RNU5D-1, PLK3, ZSWIM5, ENSG00000232467, RAD54L, MKNK1-AS1, OSBPL9, ENSG00000230604, MIR4422, CYP2J2, NFIA, MIR3116-1, MIR3116-2, DNAI4, RNU4ATAC4P, DEPDC1-AS1, DEPDC1, LINC03102, USP33, DNAJB4, AC103591.3, ENSG00000213561, RNA5SP22, IFI44L,
ENSG00000271576, SAMD13, SPATA1, GNG5, PKN2-AS1, GBP3, GBP2, LRRC8C-DT, ZNF326, ENSG00000223787, ENSG00000223745, BCAR3, ABCD3, AC118469.2, AGL, ENSG00000230287, DPH5-DT, AL356488.2, SCARNA2, GNAT2, STRIP1, LOC105378895, AL390242.1, LRIG2, LRIG2-DT,
CD101-AS1, RNVU1-23, RNVU1-31, PDZK1, TXNIP, ENSG00000287978, BCL9, TARS2, ENSG00000163156, ZNF687, ZNF687-AS1, INTS3, AL513523.4, AL451085.1, DPM3, RUSC1, MSTO1, AL353807.2, KHDC4, PRCC, ARHGEF11, OR6N1, CFAP45, MIR4259, ATP1A4,
CD84, DEDD, RGS4, ENSG00000224358, UCK2, ENSG00000234604, ENSG00000236741, KLHL20, GAS5, LINC02803, RASAL2-AS1, ENSG00000289432, MR1, RGS2, NR5A2, PLEKHA6, PIK3C2B, SLC26A9, CD46, CD34, HSD11B1, TRAF3IP3, ENSG00000229016, H3-3A, ENSG00000272562,
ENSG00000237193, NUP133, ENSG00000223635, TAF5L, LNCATV, ENSG00000229291, CHRM3-AS2, ENSG00000239395, ZMYND11, RN7SL198P, ENSG00000237540, PRPF18, MIR1265, MINDY3, RN7SKP241, ABI1, ZEB1-AS1, ENSG00000217094, ENSG00000233387, ZNF32, GLUD1P2, FRMPD2, AC067751.1, KIFBP, MICU1,
DNAJC9, DNAJC9-AS1, VCL, AL356753.1, ZMIZ1, TNPO1P1, MIR4678, CFL1P1, LIPM, ALDH18A1, MORN4, AVPI1, ENSG00000257582, COX15, CUTC, ENSG00000285932, LINC01514, HPS6, SMC3, EIF3A, SFXN4, GRK5-AS1, ATE1, ENSG00000289568, OR51A6P,
AC113331.1, OR52A5, HPX, TAF10, LOC124902629, ENSG00000289919, MICAL2, BTBD10, AC021269.3, ENSG00000254791, SOX6, SPTY2D1, METTL15, CD44, CD44-DT, AC090692.2, AC010768.2, PEX16, MDK, ACP2, MADD, ENSG00000257052, TMEM258, FEN1, MIR611,
TTC9C, HNRNPUL2, HNRNPUL2-BSCL2, TMEM179B, LGALS12, ENSG00000271100, RNU6-45P, ENSG00000289058, ENSG00000279093, RBM4B, NDUFV1, NDUFV1-DT, AP003385.3, DHCR7-DT, AP003498.1, P2RY2, LOC124902709, AP003717.1, POLD3, SPCS2, XRRA1, NEU3, TMEM126A, CCDC83, ENSG00000279742,
TMEM135, AP005436.3, NAALAD2, SLC36A4, MTMR2, TMEM123, TMEM123-DT, CASP4, LAYN, REXO2, MIR6716, ENSG00000289553, ARHGEF12, AP000866.6, AP001893.1, FLI1, ENSG00000255220, AC004803.1, DCP1B, AC005342.1, PARP11, AC125494.2, ENO2, GDF3, SLC2A14,
C3AR1, LOC124900334, RNU7-60P, PYROXD1, ENSG00000256640, AC022364.1, FAR2-AS1, DENND5B, DENND5B-AS1, BICD1-AS1, TMEM117, RPAP3, ENSG00000257433, ENSG00000269514, TMBIM6, AQP2, PCBP2, MAP3K12, ENSG00000275589, IKZF4, AC034102.8, ERBB3, STAT2, ATP5F1B, SLC26A10P,
EEF1AKMT3, LRIG3, SLC16A7, GNS, AC025262.4, HMGA2, HELB, LINC02420, LINC02408, TMTC3, CEP290, ATP2B1, ATP2B1-AS1, LINC02823, LINC02391, MRPL42, RNU6-735P, AMDHD1, CCDC38, AC007656.2, RNU4-41P, RPL9P24, TXNRD1-AS1, AC078929.1, UBE3B,
ATP2A2, ENSG00000289311, ERP29, GCN1, RNF34, ORAI1, SETD1B, LINC01089, ZNF26, ZNF268, POMP, ENSG00000289569, ANKRD26P4, ENSG00000277831, ZC3H13, CPB2-AS1, PPP1R26P1, ENSG00000176124, ENSG00000233672, NEK5, MIR92A1, MIR20A, MIR18A, MIR19A, MIR19B1,
ENSG00000292285, TNFSF13B, RAB20, ARHGEF7, PIP4P1, MRPL52, HAUS4, MIR4707, ENSG00000280129, BCL2L2, LINC03199, TRAPPC6B, GNG2, GNPNAT1, GNPNAT1-DT, CNIH1, KIAA0586, DACT1, SLC38A6, PPP2R5E, SGPP1, ENSG00000289290, MAX, MIR4708, SLC8A3,
DPF3, ENSG00000258740, GPATCH2L, LINC02328, ZC3H14, AL121768.1, DGLUCY, SNORA11B, RPL26P4, ENSG00000259161, MOK, IGHD, IGHV4-80, PHGR1, LRRC57, DUT, SECISBP2L, ENSG00000259545, HMGB1P33, SLTM, IGDCC4, RNU6-1, ENSG00000245750, NPTN-IT1, AC090826.2,
ARID3B, PTPN9, TSPAN3, IREB2, BCL2A1, BTBD1, MIR4515, ENSG00000176700, ZNF592, MRPS11, MRPL46, DET1, ENSG00000225193, ENSG00000287328, NR2F2-AS1, ENSG00000290010, PDIA2, ECI1, SRRM2-AS1, NAA60, SLX4, MTND5P33, RMI2, LOC105371083, ENSG00000259899,
MARF1, MIR484, AC099518.6, ACSM1, DNAH3, AC099482.2, CDIPT, CDIPTOSP, AC120114.2, ZNF764, ENSG00000261680, SRCAP, SRCAP-AS1, PYCARD-AS1, PYCARD, PHKB, ITFG1, ENSG00000246898, TK2, CKLF, CKLF-CMTM1, CARMIL2, LCAT, DPEP2, TMPOP2,
GABARAPL2, LINC01227, AC092142.2, AC018695.9, C16orf95, C16orf95-DT, FBXO31, CTNS, SHPK, ENSG00000262304, ENSG00000261863, C1QBP, ENSG00000275011, ALOX12B, MIR4314, KRABD2, ALKBH5, EPN2, TAOK1, AC068025.1, MIR4523, SSH2, AC023389.1, MIR4733HG, MIR4733,
SLFN12L, PSMD3, RARA, BRCA1, NBR2, LINC00910, ENSG00000288909, TMEM101, ENSG00000291175, ENSG00000261575, AC018521.6, HOXB-AS1, HOXB9, SPOP, H1-9P, LRRC59, ACSF2, SPAG9, AC004584.3, AC015813.1, TSPOAP1, RNF43, SEPTIN4, MIR21, CA4,
ENSG00000289587, ARMC7, ERLN, ENSG00000185168, CENPX, ENSG00000262898, CLUL1, AP001178.3, AP001178.1, CBX3P2, ENSG00000264186, AP002478.2, NDUFV2, VAPA, AC006238.1, PTPN2, LINC01901, SETBP1, ENSG00000279366, SMAD2, ENSG00000277907, ENSG00000279250, MBD1, RAB27B, CCDC68,
TCF4, ZNF236, ZNF236-DT, PRSS57, HMG20B, EEF2, SAFB2, SAFB, ENSG00000267314, MAP2K7, AC010336.1, UBL5, ICAM5, ELOF1, ZNF799, ENSG00000268744, ZNF443, ENSG00000268870, GCDH, ADGRE2, CYP4F2, ENSG00000273654, PBX4, ENSG00000274503, LINC00662,
LINC02987, ENSG00000283403, LOC100420587, UQCRFS1, UQCRFS1-DT, ETV2, WDR62, TBCB, POLR2I, SIPA1L3, PPP1R14A, SNRPA, CYP2A7, AC011510.1, HNRNPUL1, MIR6797, ENSG00000236932, ZNF112, BCL3, NKPD1, MARK4, PPP1R13L, DHX34, ENSG00000288827, AC022154.1,
SNORD35B, ZNF615, ZNF611, ZNF331, HMGN1P32, OSCAR, AC093904.1, AC079148.1, HADHA, HADHB, SUPT7L, SLC4A1AP, ENSG00000277035, CYP1B1, CFAP36, PNPT1, FAM161A, COMMD1, TMEM17, C2orf42, TIA1, FIGLA, AC007881.2, ENSG00000204872, LBX2-AS1,
AC005041.3, ST6GALNAC2P1, POLR1A, PTCD3, RNU7-96P, UNC50, COA5, TSLIG2, ENSG00000272994, AC018878.1, CHCHD5, PAX8-AS1, PTPN4, LINC02572, UBXN4, LINC01806, GRB14, LRP2, ENSG00000234350, GAD1, DYNC1I2, SLC25A12, ATP5MC3, MTX2, ENSG00000234663,
PDE1A, WDR75, ENSG00000288866, HSPD1, MARS2, SATB2, RNY4P34, AC079354.3, ENSG00000225216, ENSG00000223725, ENSG00000233143, ENSG00000236445, NHEJ1, ENSG00000233751, HTR2B, LINC00471, ENSG00000289018, NRSN2-AS1, RN7SL555P, AL035661.2, APMAP, AL078587.1, AL078587.2, HM13-IT1, EIF2S2,
MYH7B, GSS, GDF5, CEP250, MIR1289-1, SCAND1, AL035420.1, AL391095.3, SNORA71E, SNORA60, MAFB, SPINT3, ACOT8, ZSWIM3, RNF114, PFDN4, CTCFL, LSM14B, ENSG00000289236, LOC105372710, MIR155, SYNJ1, PAXBP1-AS1, AF129408.1, AP001053.1,
AGPAT3, BX322557.2, TUBA8, USP18, HIRA, SNAP29, PI4KA, SDF2L1, AC245060.5, IGLV1-36, ENSG00000237601, ENSG00000226912, RN7SL162P, ZNRF3, RNU6-1219P, RNU6-1128P, MTCO2P20, MTCO1P20, APOL1, MICALL1, APOBEC3B, RPL3, SNORD43, ENSG00000229999, LINC01315,
SELENOO, TRABD-AS1, KLHDC7B, BRK1, IQSEC1, RAB5A, RPL15, NKIRAS1, NGLY1, OXSM, TGFBR2, RNA5SP128, MLH1, EPM2AIP1, LRRFIP2, ITGA9, EEF1A1P24, ENSG00000289169, TRAK1, CSPG5, QRICH1, ENSG00000290315, NICN1, ENSG00000283189, RASSF1,
AC096920.1, GLT8D1, ACTR8, TASOR, UBA3, UBE2Q2P9, LINC00877, SHQ1, PPP4R2, AC129807.1, ADGRG7, HHLA2, RMP64, NEPRO-AS1, IGSF11-AS1, POGLUT1, RN7SKP212, ACAD11, TMEM108, MSL2, AC096992.2, NCK1, NCK1-DT, DBR1, FAIM,
LOC101928105, ENSG00000290079, GMPS, SHOX2, IFT80, SMC4, RPL22L1, ACTL6A, EIF2B5, ENSG00000272721, MAGEF1, NMRAL2P, ENSG00000197099, OPA1, EEF1A1P23, APOD, FBXO45, WDR53, PIGX, CEP19, SLBP, LINC00682, TXK, LOC124900886, SNORA26,
AC110792.2, JCHAIN, RUFY3, PPBP, ENSG00000233860, ANTXR2, AC131944.1, ENSG00000248161, NFKB1, CYP2U1, HADH, ETNPPL, RN7SL55P, PLA2G12A, ALPK1, METTL14, METTL14-DT, ANKRD50, USP38-DT, ENSG00000151611, TRIM2, NAF1, SAP30-DT, CASP3, ENSG00000287486
